Disease: renal adenoma
Species: Mus musculus
Database: Alliance of Genome Resources disease annotations
Identifier: DOID:2697
Synonyms: renal cell adenoma
Parent terms: is a kidney benign neoplasm; is a adenoma
Evidence codes: IEA electronic annotation

Associated genes (1):
- Atp7b (ATPase, copper transporting, beta polypeptide): implicated via orthology, IEA based on Atp7b (Rno)
